# D-glucose import across plasma membrane

Organism: Rattus norvegicus
Source: Gene Ontology annotations
Aspect: biological process
Evidence codes: IBA biological aspect of ancestor; IDA direct assay; IEA electronic annotation; IMP mutant phenotype; ISO sequence orthology; ISS sequence or structural similarity

The directed movement of D-glucose from outside of a cell, across the plasma membrane and into the cytosol.

Genes annotated directly (13):
- Acacb (acetyl-CoA carboxylase beta): involved in, IMP PMID:31709908
- Dhrs7c (dehydrogenase/reductase 7C): involved in, ISS; IEA; ISO
- Enpp1 (ectonucleotide pyrophosphatase/phosphodiesterase 1): involved in, ISO
- Hnf1a (HNF1 homeobox A): involved in, IEA; ISO
- Naglt1 (Na+ dependent glucose transporter 1): involved in, IDA PMID:12590146
- Pdzk1ip1 (PDZK1 interacting protein 1): involved in, ISO
- Rab4b (RAB4B, member RAS oncogene family): involved in, ISO
- Slc2a1 (solute carrier family 2 member 1): involved in, IMP PMID:31709908; IBA; IEA; ISO
- Slc2a10 (solute carrier family 2 member 10): involved in, IEA; ISO
- Slc2a3 (solute carrier family 2 member 3): involved in, IDA PMID:15320870; IBA; IEA; ISO
- Slc2a4 (solute carrier family 2 member 4): involved in, IMP (occurs in ventricular cardiac muscle cell) PMID:20080987; IBA
- Slc5a1 (solute carrier family 5 member 1): involved in, IBA; ISO
- Slc5a2 (solute carrier family 5 member 2): involved in, IBA; ISO

Genes annotated directly: involved in, IBA (6):
- Slc2a5 (solute carrier family 2 member 5)
- Slc2a9 (solute carrier family 2 member 9)
- Slc2a2 (solute carrier family 2 member 2)
- Slc5a4 (solute carrier family 5 member 4)
- Slc5a4b (solute carrier family 5 (neutral amino acid transporters, system A), member 4b)
- Slc2a7 (solute carrier family 2 member 7)

Genes annotated directly: acts upstream of or within, ISO (6):
Tsc2 Drd1 Cd2ap Septin7 Tsc1 Sesn2

Further genes annotated to more specific terms (5):
Sgcb Slc27a1 Slc27a4 Trarg1 Zdhhc7

Identifier: GO:0098708
Synonyms: glucose import across plasma membrane; glucose import into cell
Parent terms: is a hexose import across plasma membrane; is a D-glucose transmembrane transport
Child terms with annotated genes: glucose import in response to insulin stimulus (6)
